Organism: Candida parapsilosis CDC317
Source: Gene Ontology annotations
Aspect: cellular component
Evidence codes: IDA direct assay

Genes annotated directly (7):
- ACO1 (aconitate hydratase): located in, IDA PMID:19383705
- COX4 (cytochrome c oxidase subunit IV): located in, IDA PMID:19383705
- GCF1 (Gcf1p): located in, IDA PMID:19383705
- LAT1 (dihydrolipoyllysine-residue acetyltransferase): located in, IDA PMID:19383705
- MGM101 (Mgm101p): located in, IDA PMID:26743001
- MNP1: located in, IDA PMID:19383705
- MTP1: located in, IDA PMID:11114247

GO term: mitochondrial nucleoid
The region of a mitochondrion to which the DNA is confined.
Identifier: GO:0042645
Parent terms: is a nucleoid; is a intracellular membraneless organelle; part of mitochondrial matrix
Child terms with annotated genes: mitochondrial chromosome (1)
